microRNA: hsa-miR-548ay-5p
Species: Homo sapiens
Database: DIANA-TarBase v9

Targets supported by HITS-CLIP (5):
EIF3M, LRPPRC, MED6, MYCBP2, YBX1

Targets supported by PAR-CLIP (86):
KLHL11, XPNPEP3, DLG5, MIDEAS, SPAG9, SMAD4, MAPK1, RRAGA, GOLM2, WASL, ZNF462, CAPN7, PTCH1, TOB1, NAA15, HECTD1, ETF1, MBNL2, MSH6, TSC22D2, GLCCI1, PHIP, PKN2, HMGXB4, PRELID3B,
ZNF148, UBE2W, ADNP, BAZ2A, CALM2, NUCKS1, ACBD3, SAMTOR, CAPZA1, UHMK1, PLAG1, GOLPH3, PPM1B, KLHL28, MAT2A, TRAF6, RPS6KA3, IRF2, SOAT1, SYNCRIP, RAPGEF2, GAN, H4C8, MAP3K2, PNRC2,
MCL1, JMY, CPEB2, TBL1XR1, TNRC6C, MED13, APPL1, NUCLEOLIN, TCF7L2, CD200R1, KPNA1, ZNF644, TRAM2, WAPL, SP4, ADAM22, INPP5A, LARP4, MECP2, HOMEZ, AGO3, PAWR, RABGAP1L, RPAP2, DNAJB4,
WWTR1, TMPO, ZBED6, DICER1, SNRK, INSIG1, TNIP2, NUFIP2, TP53INP1, EEA1, EAF1
